# Endocytosis

Organism: Mus musculus
Source: miEAA, KEGG mature

microRNAs (302):
mmu-miR-23b-3p, mmu-miR-466p-3p, mmu-miR-344e-3p, mmu-miR-22-3p, mmu-miR-1194, mmu-miR-296-3p, mmu-miR-466i-3p, mmu-miR-669e-5p, mmu-miR-196a-5p, mmu-miR-181c-5p, mmu-miR-532-5p, mmu-miR-466b-3p, mmu-miR-380-5p, mmu-miR-674-5p, mmu-miR-669b-5p, mmu-miR-3102-5p, mmu-miR-291a-3p, mmu-miR-452-3p, mmu-miR-875-5p, mmu-miR-324-3p, mmu-miR-30a-5p, mmu-miR-3473c, mmu-miR-590-3p, mmu-miR-669i, mmu-miR-669c-3p,
mmu-miR-211-5p, mmu-miR-1306-5p, mmu-miR-669f-3p, mmu-miR-302a-3p, mmu-miR-152-3p, mmu-miR-361-5p, mmu-miR-669k-3p, mmu-miR-466c-3p, mmu-miR-1a-3p, mmu-miR-125a-3p, mmu-miR-223-3p, mmu-miR-539-5p, mmu-miR-224-5p, mmu-miR-20b-5p, mmu-miR-679-5p, mmu-miR-378a-3p, mmu-miR-1894-3p, mmu-miR-669o-3p, mmu-miR-3074-1-3p, mmu-miR-3102-3p, mmu-miR-3470b, mmu-miR-1930-5p, mmu-miR-129-2-3p, mmu-miR-1931, mmu-miR-669j,
mmu-miR-26a-5p, mmu-miR-374b-5p, mmu-miR-1946b, mmu-miR-335-3p, mmu-miR-18a-5p, mmu-miR-296-5p, mmu-miR-433-3p, mmu-miR-3475-3p, mmu-miR-758-3p, mmu-miR-466g, mmu-miR-301b-3p, mmu-miR-124-3p, mmu-miR-1b-5p, mmu-miR-297c-5p, mmu-miR-330-5p, mmu-miR-466h-5p, mmu-miR-200a-3p, mmu-miR-3969, mmu-miR-1198-5p, mmu-miR-434-3p, mmu-miR-363-5p, mmu-miR-672-5p, mmu-miR-17-5p, mmu-miR-410-3p, mmu-miR-669a-3p,
mmu-miR-331-3p, mmu-miR-511-3p, mmu-miR-546, mmu-miR-106b-5p, mmu-miR-140-5p, mmu-miR-297a-5p, mmu-miR-448-3p, mmu-miR-466a-5p, mmu-miR-302c-3p, mmu-miR-3069-5p, mmu-miR-1943-5p, mmu-miR-883b-3p, mmu-miR-5126, mmu-miR-10a-5p, mmu-miR-219a-5p, mmu-miR-340-5p, mmu-miR-2136, mmu-miR-876-5p, mmu-miR-221-3p, mmu-miR-703, mmu-miR-470-5p, mmu-miR-541-5p, mmu-miR-29c-3p, mmu-miR-1894-5p, mmu-miR-34a-5p,
mmu-miR-3106-5p, mmu-miR-802-5p, mmu-miR-717, mmu-miR-155-5p, mmu-miR-425-5p, mmu-miR-148a-3p, mmu-miR-882, mmu-miR-1933-3p, mmu-miR-1264-3p, mmu-miR-3473d, mmu-miR-706, mmu-miR-146a-3p, mmu-miR-294-3p, mmu-miR-132-3p, mmu-miR-466f, mmu-miR-686, mmu-miR-29a-3p, mmu-miR-466n-5p, mmu-miR-409-3p, mmu-miR-453, mmu-miR-3470a, mmu-miR-302b-3p, mmu-miR-5121, mmu-miR-5098, mmu-miR-665-3p,
mmu-miR-1941-5p, mmu-miR-3474, mmu-miR-5125, mmu-miR-431-5p, mmu-miR-466o-3p, mmu-miR-146a-5p, mmu-miR-1971, mmu-miR-3058-5p, mmu-miR-3087-3p, mmu-miR-185-5p, mmu-miR-1197-3p, mmu-miR-376c-3p, mmu-miR-345-3p, mmu-miR-3090-3p, mmu-miR-486a-5p, mmu-miR-654-3p, mmu-miR-3471, mmu-miR-5127, mmu-miR-129-1-3p, mmu-miR-1960, mmu-miR-5134-5p, mmu-miR-1941-3p, mmu-miR-5135, mmu-miR-29b-3p, mmu-miR-449b,
mmu-miR-362-5p, mmu-miR-741-3p, mmu-miR-1981-5p, mmu-miR-106a-5p, mmu-miR-210-3p, mmu-miR-493-3p, mmu-miR-144-3p, mmu-miR-509-5p, mmu-miR-31-5p, mmu-miR-3113-5p, mmu-miR-291a-5p, mmu-miR-3964, mmu-miR-5133, mmu-miR-539-3p, mmu-miR-449c-5p, mmu-miR-466k, mmu-miR-9-5p, mmu-miR-667-3p, mmu-miR-27b-3p, mmu-miR-466m-5p, mmu-miR-34b-5p, mmu-miR-7b-5p, mmu-miR-125a-5p, mmu-miR-376b-3p, mmu-miR-883a-5p,
mmu-miR-27a-3p, mmu-miR-34c-5p, mmu-miR-449a-5p, mmu-miR-877-5p, mmu-miR-295-3p, mmu-miR-3971, mmu-miR-291b-5p, mmu-miR-3473a, mmu-miR-7a-1-3p, mmu-miR-1192, mmu-miR-10b-5p, mmu-miR-302d-3p, mmu-miR-495-3p, mmu-miR-3105-3p, mmu-miR-125b-5p, mmu-miR-568, mmu-miR-466f-3p, mmu-miR-1897-5p, mmu-miR-149-5p, mmu-miR-203-3p, mmu-miR-383-5p, mmu-miR-673-5p, mmu-miR-3085-3p, mmu-miR-133a-3p, mmu-miR-466m-3p,
mmu-miR-712-5p, mmu-miR-694, mmu-miR-764-3p, mmu-miR-466q, mmu-miR-3059-5p, mmu-miR-1187, mmu-miR-122-5p, mmu-miR-673-3p, mmu-miR-875-3p, mmu-miR-1224-5p, mmu-miR-1958, mmu-miR-3089-5p, mmu-miR-190a-5p, mmu-miR-181d-5p, mmu-miR-466l-3p, mmu-miR-20a-5p, mmu-miR-1946a, mmu-miR-3097-3p, mmu-miR-141-3p, mmu-miR-3066-5p, mmu-miR-335-5p, mmu-let-7b-5p, mmu-miR-3967, mmu-miR-30e-5p, mmu-miR-5108,
mmu-miR-466j, mmu-miR-339-5p, mmu-miR-105, mmu-miR-883a-3p, mmu-miR-466d-5p, mmu-miR-466p-5p, mmu-miR-5114, mmu-miR-3093-5p, mmu-miR-709, mmu-miR-669m-5p, mmu-miR-93-5p, mmu-miR-3088-3p, mmu-miR-338-3p, mmu-miR-881-3p, mmu-miR-150-5p, mmu-miR-5101, mmu-miR-362-3p, mmu-miR-323-5p, mmu-miR-3965, mmu-miR-804, mmu-miR-329-3p, mmu-miR-129-5p, mmu-miR-1199-5p, mmu-miR-3112-5p, mmu-miR-3077-3p,
mmu-miR-666-3p, mmu-miR-692, mmu-miR-494-3p, mmu-miR-23b-5p, mmu-miR-544-5p, mmu-miR-342-3p, mmu-miR-19b-3p, mmu-miR-1195, mmu-miR-669d-5p, mmu-miR-3082-3p, mmu-miR-297b-5p, mmu-miR-136-5p, mmu-miR-467f, mmu-miR-486b-5p, mmu-miR-381-3p, mmu-miR-1928, mmu-miR-7a-2-3p, mmu-miR-142a-5p, mmu-miR-30c-5p, mmu-miR-24-3p, mmu-miR-1969, mmu-miR-466i-5p, mmu-miR-5119, mmu-miR-212-3p, mmu-miR-222-3p,
mmu-miR-15a-5p, mmu-miR-1896, mmu-miR-669h-3p, mmu-miR-669a-3-3p, mmu-miR-3064-5p, mmu-miR-1843a-5p, mmu-miR-377-3p, mmu-miR-497b, mmu-miR-669n, mmu-miR-181b-5p, mmu-miR-153-3p, mmu-miR-466l-5p, mmu-miR-148b-3p, mmu-miR-196b-5p, mmu-miR-3071-5p, mmu-miR-411-5p, mmu-miR-204-5p, mmu-miR-126a-5p, mmu-miR-1968-5p, mmu-miR-344d-3p, mmu-miR-181a-5p, mmu-miR-140-3p, mmu-miR-18b-5p, mmu-miR-466e-5p, mmu-miR-298-5p,
mmu-miR-328-3p, mmu-miR-3110-5p
